negative cofactor 2 complex
Saccharomyces cerevisiae S288C, Gene Ontology annotations

A heterodimeric protein complex that can stably associate with TATA-binding protein on promoters, thereby preventing the assembly of transcription factors TFIIA and TFIIB and leading to repression of RNA polymerase II transcription. The two subunits, NC2alpha (Drap1) and NC2beta (Dr1), dimerize through histone fold domains of the H2A/H2B type present in the amino termini.

Identifier: GO:0017054
Parent terms: is a RNA polymerase II transcription repressor complex
Aspect: cellular component
Evidence codes: IBA biological aspect of ancestor; IDA direct assay; IEA electronic annotation; IPI physical interaction

Genes annotated directly (2):
- BUR6 (negative cofactor 2 transcription regulator complex subunit BUR6): part of, IDA PMID:8948634; IPI with NCB2 PMID:9023340; IPI PMID:9096360; IBA
- NCB2 (negative cofactor 2 transcription regulator complex subunit NCB2): part of, IDA PMID:8948634; IPI with BUR6 PMID:9023340; IPI PMID:9096360; IEA; 1 more
